Gene set: FGF12-AS1
Species: Homo sapiens
Database: Enrichr library lncHUB lncRNA Co-Expression
Set type: genes whose expression correlates most with the named gene across public RNA-seq samples
Resource: https://amp.pharm.mssm.edu/lnchub/

Genes (100):
- ADAM20 (ADAM metallopeptidase domain 20)
- ALMS1 (ALMS1 centrosome and basal body associated protein)
- ANKRD61 (ankyrin repeat domain 61)
- BIRC6 (baculoviral IAP repeat containing 6)
- BLTP1 (bridge-like lipid transfer protein family member 1)
- BRAF (B-Raf proto-oncogene, serine/threonine kinase)
- BRWD1 (bromodomain and WD repeat domain containing 1)
- CCDC144A (coiled-coil domain containing 144A)
- CCDC144NL (CCDC144A N-terminal like (pseudogene))
- CCSER1 (coiled-coil serine rich protein 1)
- CDR1 (cerebellar degeneration related 1)
- CPLANE1 (ciliogenesis and planar polarity effector complex subunit 1)
- DCHS2 (dachsous cadherin-related 2)
- DGKI (diacylglycerol kinase iota)
- DIP2C-AS1 (DIP2C antisense RNA 1)
- DSPP (dentin sialophosphoprotein)
- ELOA2 (elongin A2)
- ELOA3BP (elongin A3 family member B, pseudogene)
- ELOA3DP (elongin A3 family member D, pseudogene)
- ELOA3P (elongin A3, pseudogene)
- FAT3 (FAT atypical cadherin 3)
- FGF12 (fibroblast growth factor 12)
- FSIP2 (fibrous sheath interacting protein 2)
- GJA9 (gap junction protein alpha 9)
- GPR52 (G protein-coupled receptor 52)
- H2BC14 (H2B clustered histone 14)
- H2BC18 (H2B clustered histone 18)
- H4C5 (H4 clustered histone 5)
- HDC (histidine decarboxylase)
- KIAA1328 (KIAA1328)
- KMT2C (lysine methyltransferase 2C)
- LIN7A (lin-7 cell polarity scaffold A)
- MBD5 (methyl-CpG binding domain protein 5)
- MOB1B (MOB kinase activator 1B)
- MTX3 (metaxin 3)
- NFAT5 (nuclear factor of activated T cells 5)
- ODAD2 (outer dynein arm docking complex subunit 2)
- OR10D3 (olfactory receptor family 10 subfamily D member 3)
- OR1B1 (olfactory receptor family 1 subfamily B member 1)
- OR2AE1 (olfactory receptor family 2 subfamily AE member 1)
- OR8B4 (olfactory receptor family 8 subfamily B member 4)
- OR8B8 (olfactory receptor family 8 subfamily B member 8)
- PBOV1 (prostate and breast cancer overexpressed 1)
- PLCZ1 (phospholipase C zeta 1)
- POU5F2 (POU domain class 5, transcription factor 2)
- RGPD5 (RANBP2 like and GRIP domain containing 5)
- RGPD6 (RANBP2 like and GRIP domain containing 6)
- RGPD8 (RANBP2 like and GRIP domain containing 8)
- RNF152 (ring finger protein 152)
- SHPRH (SNF2 histone linker PHD RING helicase)
- SLC16A7 (solute carrier family 16 member 7)
- SLC60A2 (solute carrier family 60 member 2)
- SPATA31G1 (SPATA31 subfamily G member 1)
- SPDYE16 (speedy/RINGO cell cycle regulator family member E16)
- SPDYE5 (speedy/RINGO cell cycle regulator family member E5)
- SPMIP2 (sperm microtubule inner protein 2)
- SYT10 (synaptotagmin 10)
- TAMM41 (TAM41 mitochondrial translocator assembly and maintenance homolog)
- TAS2R13 (taste 2 receptor member 13)
- TAS2R19 (taste 2 receptor member 19)
- TAS2R20 (taste 2 receptor member 20)
- TAS2R3 (taste 2 receptor member 3)
- TAS2R30 (taste 2 receptor member 30)
- TAS2R31 (taste 2 receptor member 31)
- TAS2R39 (taste 2 receptor member 39)
- TAS2R4 (taste 2 receptor member 4)
- TAS2R46 (taste 2 receptor member 46)
- TAS2R50 (taste 2 receptor member 50)
- TEX47 (testis expressed 47)
- TNRC6B (trinucleotide repeat containing adaptor 6B)
- TSHZ2 (teashirt zinc finger homeobox 2)
- TULP4 (TUB like protein 4)
- TYW5 (tRNA-yW synthesizing protein 5)
- UBN2 (ubinuclein 2)
- UNC13C (unc-13 homolog C)
- USP17L11 (ubiquitin specific peptidase 17 like family member 11)
- USP17L13 (ubiquitin specific peptidase 17 like family member 13)
- USP17L15 (ubiquitin specific peptidase 17 like family member 15)
- USP17L17 (ubiquitin specific peptidase 17 like family member 17)
- USP17L24 (ubiquitin specific peptidase 17 like family member 24)
- VPS13B (vacuolar protein sorting 13 homolog B)
- WDR74 (WD repeat domain 74)
- YAF2 (YY1 associated factor 2)
- ZBTB20 (zinc finger and BTB domain containing 20)
- ZFHX4 (zinc finger homeobox 4)
- ZNF124 (zinc finger protein 124)
- ZNF141 (zinc finger protein 141)
- ZNF286A (zinc finger protein 286A)
- ZNF407 (zinc finger protein 407)
- ZNF451 (zinc finger protein 451)
- ZNF460 (zinc finger protein 460)
- ZNF462 (zinc finger protein 462)
- ZNF483 (zinc finger protein 483)
- ZNF493 (zinc finger protein 493)
- ZNF571 (zinc finger protein 571)
- ZNF717 (zinc finger protein 717)
- ZNF782 (zinc finger protein 782)
- ZNF793 (zinc finger protein 793)
- ZNF805 (zinc finger protein 805)
- ZNF91 (zinc finger protein 91)
